GO term: signaling receptor activator activity
Species: Mus musculus
Database: Gene Ontology annotations
Description: The function of interacting (directly or indirectly) with receptors such that the proportion of receptors in the active form is increased.
Identifier: GO:0030546
Synonyms: signalling receptor activator activity
Parent terms: is a signaling receptor regulator activity; is a molecular function activator activity
Child terms with annotated genes: transmembrane receptor protein tyrosine kinase activator activity (17); acetylcholine receptor activator activity (3); receptor ligand activity (601)
Aspect: molecular function
Further genes annotated only to more specific terms: 603
Evidence codes: IBA biological aspect of ancestor; IDA direct assay; IEA electronic annotation; ISO sequence orthology; ISS sequence or structural similarity

Genes annotated directly (9):
- Agrn (agrin): enables, IEA
- App (amyloid beta precursor protein): enables, IDA (has input Fpr2; positively regulates G protein-coupled receptor signaling pathway; occurs in microglial cell) PMID:11316806; IBA; ISO
- Eng (endoglin): enables, IEA; ISO
- Jak2 (Janus kinase 2): enables, IDA (occurs in microglial cell) PMID:26227742
- Lyn (Lyn proto-oncogene, Src family tyrosine kinase): enables, ISO
- Park7 (Parkinson disease (autosomal recessive, early onset) 7): enables, IEA; ISO
- Prkce (protein kinase C, epsilon): enables, IDA (has input Gabrg2) PMID:17875639
- Ptk2b (PTK2 protein tyrosine kinase 2 beta): enables, ISS (occurs in hippocampal formation); ISO
- Src (src proto-oncogene, non-receptor tyrosine kinase): enables, ISO
